Gene set: BRAF
Species: Homo sapiens
Database: Harmonizome dataset Kinase Library Serine Threonine Kinome Atlas
Description: B-Raf proto-oncogene, serine/threonine kinase. This gene encodes a protein belonging to the raf/mil family of serine/threonine protein kinases. This protein plays a role in regulating the MAP kinase/ERKs signaling pathway, which affects cell division, differentiation, and secretion. Mutations in this gene are associated with cardiofaciocutaneous syndrome, a disease characterized by heart defects, mental retardation and a distinctive facial appearance. Mutations in this gene have also been associated with various cancers, including non-Hodgkin lymphoma, colorectal cancer, malignant melanoma, thyroid carcinoma, non-small cell lung carcinoma, and adenocarcinoma of lung. A pseudogene, which is located on chromosome X, has been identified for this gene. [provided by RefSeq, Jul 2008] (NCBI Entrez Gene Database, 673)
Set type: kinase
Association: substrate-kinase associations from high-thorughput phosphoproteomics data
Measurement: protein phosphorylation by PSPA

Genes (100):
- RGPD8 (RANBP2 like and GRIP domain containing 8)
- CABLES1 (Cdk5 and Abl enzyme substrate 1)
- LIMA1 (LIM domain and actin binding 1)
- PKP3 (plakophilin 3)
- RAB13 (RAB13, member RAS oncogene family)
- ENAH (ENAH actin regulator)
- HNF4A (hepatocyte nuclear factor 4 alpha)
- GZF1 (GDNF inducible zinc finger protein 1)
- AFDN (afadin, adherens junction formation factor)
- IRF3 (interferon regulatory factor 3)
- IRF5 (interferon regulatory factor 5)
- ATG14 (autophagy related 14)
- ARHGAP32 (Rho GTPase activating protein 32)
- EIF5B (eukaryotic translation initiation factor 5B)
- SPP1 (secreted phosphoprotein 1)
- TJP1 (tight junction protein 1)
- EIF4G3 (eukaryotic translation initiation factor 4 gamma 3)
- ATF4 (activating transcription factor 4)
- BIRC5 (baculoviral IAP repeat containing 5)
- EIF5 (eukaryotic translation initiation factor 5)
- ARHGEF17 (Rho guanine nucleotide exchange factor 17)
- SCAF8 (SR-related CTD associated factor 8)
- CAT (catalase)
- MYOM1 (myomesin 1)
- SNX29 (sorting nexin 29)
- ZNF639 (zinc finger protein 639)
- RAB30 (RAB30, member RAS oncogene family)
- TBC1D31 (TBC1 domain family member 31)
- STX12 (syntaxin 12)
- RAD18 (RAD18 E3 ubiquitin protein ligase)
- MYH2 (myosin heavy chain 2)
- MYH1 (myosin heavy chain 1)
- MYH7 (myosin heavy chain 7)
- MYH9 (myosin heavy chain 9)
- SATB1 (SATB homeobox 1)
- CAPN2 (calpain 2)
- RAB35 (RAB35, member RAS oncogene family)
- SCAMP4 (secretory carrier membrane protein 4)
- SAMD9L (sterile alpha motif domain containing 9 like)
- L1CAM (L1 cell adhesion molecule)
- RANBP2 (RAN binding protein 2)
- HNRNPA2B1 (heterogeneous nuclear ribonucleoprotein A2/B1)
- STK26 (serine/threonine kinase 26)
- MTSS1 (MTSS I-BAR domain containing 1)
- DLC1 (DLC1 Rho GTPase activating protein)
- ARPC5 (actin related protein 2/3 complex subunit 5)
- POLR1G (RNA polymerase I subunit G)
- MIGA2 (mitoguardin 2)
- LTV1 (LTV1 ribosome biogenesis factor)
- NOM1 (nucleolar protein with MIF4G domain 1)
- TAGLN (transgelin)
- DOCK10 (dedicator of cytokinesis 10)
- SLC12A4 (solute carrier family 12 member 4)
- OS9 (OS9 endoplasmic reticulum lectin)
- REST (RE1 silencing transcription factor)
- STK11 (serine/threonine kinase 11)
- DYNC1LI1 (dynein cytoplasmic 1 light intermediate chain 1)
- SCAF11 (SR-related CTD associated factor 11)
- FBXO38 (F-box protein 38)
- SACK1F (scaffolding CK1 anchoring protein F)
- PBXIP1 (PBX homeobox interacting protein 1)
- DRD1 (dopamine receptor D1)
- WWC2 (WW and C2 domain containing 2)
- NCAPH2 (non-SMC condensin II complex subunit H2)
- BCLAF1 (BCL2 associated transcription factor 1)
- XRCC1 (X-ray repair cross complementing 1)
- SLK (STE20 like kinase)
- TPD52L2 (TPD52 like 2)
- HSPA4L (heat shock protein family A (Hsp70) member 4 like)
- RIF1 (replication timing regulatory factor 1)
- XIRP2 (xin actin binding repeat containing 2)
- ITGB1 (integrin subunit beta 1)
- ITGB3 (integrin subunit beta 3)
- RELA (RELA proto-oncogene, NF-kB subunit)
- ARFGEF3 (ARFGEF family member 3)
- BAG3 (BAG cochaperone 3)
- ABCA2 (ATP binding cassette subfamily A member 2)
- LUZP1 (leucine zipper protein 1)
- THSD1 (thrombospondin type 1 domain containing 1)
- ZC3H15 (zinc finger CCCH-type containing 15)
- ZAP70 (zeta chain of T cell receptor associated protein kinase 70)
- RAPH1 (Ras association (RalGDS/AF-6) and pleckstrin homology domains 1)
- NEMF (nuclear export mediator factor)
- SPEN (spen family transcriptional repressor)
- DBF4 (DBF4-CDC7 kinase regulatory subunit)
- RGPD3 (RANBP2 like and GRIP domain containing 3)
- KANSL1 (KAT8 regulatory NSL complex subunit 1)
- CTTN (cortactin)
- GIT1 (GIT ArfGAP 1)
- TBC1D2B (TBC1 domain family member 2B)
- STARD13 (StAR related lipid transfer domain containing 13)
- NOP56 (NOP56 ribonucleoprotein)
- USP34 (ubiquitin specific peptidase 34)
- CTNND1 (catenin delta 1)
- ZC3H8 (zinc finger CCCH-type containing 8)
- SYNRG (synergin gamma)
- RGPD5 (RANBP2 like and GRIP domain containing 5)
- ADRA1D (adrenoceptor alpha 1D)
- PPP6R1 (protein phosphatase 6 regulatory subunit 1)
- RGPD4 (RANBP2 like and GRIP domain containing 4)
